# Horizontal inferior border of scapula

Organism: Homo sapiens
Source: Human Phenotype Ontology gene annotations

A morphological abnormality of the scapula in which there is a flat (horizontal) inferior edge of the scapula. The entire scapula is said to resemble a square, leading to the designation sqaring of the scapula (in Figure 1 of PMID:24706940 the scapulae have a roughly rectangular shape).

Genes with this phenotype in their diseases (3):
- ADA (adenosine deaminase): severe combined immunodeficiency, autosomal recessive, T cell-negative, B cell-negative, NK cell-negative, due to adenosine deaminase deficiency (OMIM:102700, 1/1)
- DYM (dymeclin): Dyggve-Melchior-Clausen disease (ORPHA:239, frequent)
- GPX4 (glutathione peroxidase 4): spondylometaphyseal dysplasia, Sedaghatian type (OMIM:250220)

Identifier: HP:0031233
Synonyms: Squaring of the inferior scapulae; Squaring of the scapula
Parent terms: is a Abnormal scapula morphology
